# neurodevelopmental disorder with seizures, hypotonia, and variable spasticity

Organism: Homo sapiens
Source: Alliance of Genome Resources disease annotations
Evidence codes: IAGP association of genotype and phenotype

An autosomal recessive intellectual developmental disorder characterized by global developmental delay with limited or no speech, intellectual disability, ataxia-dystonia, and epilepsy that has material basis in homozygous mutation in the PGBD5 gene on chromosome 1q42.

Associated genes (1):
- PGBD5 (piggyBac transposable element derived 5): implicated, IAGP

Identifier: DOID:0070696
Synonyms: NEDSHS
Parent terms: is a autosomal recessive intellectual developmental disorder; is a epilepsy; is a Muscle Hypotonia; is a Muscle Spasticity
